Organism: Drosophila melanogaster
Source: FlyBase gene groups

Slc25 family of peroxisomal transporters (SLC25-P) (1):
PMP34

Slc25 family of mitochondrial transporters (SLC25) (48):
CG8026, mfrn, Tpc2, Bmcp, sesB, Mtch, CG1907, CG7943, Slc25A46b, Dic3, CG1628, MME1, sea, Tyler, colt, CG7514, CG5646, Slc25A46a, DPCoAC, CG5805, CG16736, CG8323, aralar1, GC1, CG18324,
CG2616, SCaMC, Dic4, CG4995, Mpcp2, CG18327, Ucp4A, Shawn, CG6893, CG9582, GC2, Ucp4B, CG5254, Tpc1, Ucp4C, Dic1, CG4743, Dic2, Mpcp1, CG18418, CG10920, Rim2, Ant2

Gene group: Slc25 family of mitochondrial and peroxisomal transporters (SLC25-MP)
Identifier: FBgg0001959
Parent terms: subgroup of Transmembrane carrier proteins (SLC)
Child terms with annotated genes: Slc25 family of peroxisomal transporters (SLC25-P) (1); Slc25 family of mitochondrial transporters (SLC25) (48)
